# Cardiomyopathy dilated with conduction defect type 2

Organism: Homo sapiens
Source: Enrichr library Rare Diseases AutoRIF ARCHS4 Predictions
Set type: genes associated with a disease
Resource: https://amp.pharm.mssm.edu/geneshot/

Genes (200):
MYL4, CLTB, FHOD3, GNA11, LAMB2, GOT1, MYO18A, NDST1, SORBS2, SCN5A, DES, PTPN21, GPC1, MYO18B, SPHKAP, SRL, PLCB3, DAG1, JPH2, CSRP3, KIF1C, RBM24, MYOM2, TNNC1, NMRK2,
PRKACA, ACTN2, EIF4G1, HSPB3, PRSS42P, EXOC6B, MYOM1, MYH7, SH3RF2, TMEM63B, SYNM, TRIM63, PPFIBP1, TACC2, MAST2, HRC, FYCO1, AC013461.1, ZBTB47, MMP15, ARHGAP35, SORBS1, MYBPC3, SMPX, NPY6RP,
SNTA1, MYOCD, CLIC4, MAOB, DST, DAB2IP, MYH14, HHATL, SLC4A3, DCAF6, GPD1L, SH3PXD2A, SLC25A4, RAB11FIP5, TJP1, PPP1R12B, LIMS2, KLHL31, TNNI3, MYPN, NFE2L1, TECRL, OGDH, INF2, HDLBP,
CLUH, ADCY6, TNNT2, SAMD4A, ZDHHC5, KIF13A, ADCY5, ATP2A2, MYL9, TOM1L2, LAMA2, MYOM3, DSP, MAP4, SLC41A1, MYL7, IRF6, CMYA5, STYXL2, MB, XIRP1, SYNPO, SNX33, FBXO40, PTPRM,
CTNNA3, CKMT2, LAMC1, TNS2, PDE4DIP, SMTN, MTUS1, CLIC5, TINAGL1, TTN, NCKAP1, NKX2-5, CDC42BPB, SLC27A6, MYOF, B4GALNT3, MYOZ2, STRN, RAD23B, ALPK2, SETD7, TCAP, TANC1, OBSCN, MGAT4B,
PKP2, MYL2, CTNNA1, TNS1, PALLD, CYP2J2, PLN, SYNPO2L, SLC12A4, SDC1, MLIP, KCNIP2, FHL2, SPTBN1, CASQ2, NEBL, RYR2, TJP2, RP11-415I12.2, SH3D19, RHOQ, MFN2, MPRIP, THSD4, LDB3,
CAST, SPEG, HSPB8, TNNI3K, PDE1C, MAP3K6, HSPB7, FABP3, LMO7, ITGA7, NRAP, GJA3, SMYD1, FLNB, TSPAN9, NEK7, SVIL, CORO6, CTNND1, MYZAP, TEAD1, MYO1C, UNC45B, ANKRD1, GNG12,
ACADVL, ALPK3, MYH6, LMOD2, ADPRHL1, CNOT12, PACSIN3, PGM1, MYL3, PALM2AKAP2, SGCG, YAP1, PTPRK, ESRRA, CDK18, COBL, POPDC2, NEURL1B, LDHD, ACO2, ACTN4, PDLIM5, PERP, SLC20A2, ABLIM1
